microRNA set: N-terminal peptidyl-glutamic acid acetylation (GO:0018002)
Species: Homo sapiens
Database: miEAA, GO Annotations indirect mature

microRNAs (36):
hsa-miR-513a-5p, hsa-miR-202-3p, hsa-miR-6765-5p, hsa-let-7e-5p, hsa-miR-550b-3p, hsa-let-7b-5p, hsa-let-7i-5p, hsa-let-7d-5p, hsa-let-7a-5p, hsa-miR-6808-5p, hsa-let-7f-5p, hsa-miR-1827, hsa-let-7c-5p, hsa-miR-4714-5p, hsa-miR-215-5p, hsa-miR-1182, hsa-miR-940, hsa-miR-4458, hsa-miR-200c-5p, hsa-miR-1255a, hsa-miR-192-5p, hsa-miR-1255b-5p, hsa-miR-550a-3p, hsa-miR-4763-3p, hsa-miR-124-3p,
hsa-miR-514a-5p, hsa-miR-3664-5p, hsa-miR-526b-5p, hsa-miR-6893-5p, hsa-miR-193a-5p, hsa-miR-4500, hsa-miR-1304-5p, hsa-miR-578, hsa-miR-98-5p, hsa-let-7g-5p, hsa-miR-1207-5p
